Phenotype: EMG: myotonic runs
Species: Homo sapiens
Database: Human Phenotype Ontology gene annotations
Description: Spontaneous, repetitive electrical activity demonstrated by electromyography (EMG).
Identifier: HP:0003730
Parent terms: is a Myotonia; is a EMG abnormality

Genes with this phenotype in their diseases (3):
- ANO5 (anoctamin 5): Anoctamin-5-related limb-girdle muscular dystrophy R12 (ORPHA:206549, frequent)
- CLCN1 (chloride voltage-gated channel 1): myotonia congenita, autosomal dominant (OMIM:160800); myotonia congenita, autosomal recessive (OMIM:255700, 2/2)
- SGCG (sarcoglycan gamma): Gamma-sarcoglycan-related limb-girdle muscular dystrophy R5 (ORPHA:353, frequent)
